# TCMDC-125000

Organism: Homo sapiens
Source: DGIdb

Targets (4):
- EHMT2 (euchromatic histone lysine methyltransferase 2): DTC
- FEN1 (flap structure-specific endonuclease 1): DTC
- IDH1 (isocitrate dehydrogenase (NADP(+)) 1): DTC
- RAD54L (RAD54 like): DTC
